Organism: Homo sapiens
Source: DisGeNET, all sources
Class: Pathologic Function

Score 0.1 to 0.3 (6):
KIF1A, COL3A1, NOTCH2, SCN9A, RETREG1, WNK1

Disease: Foot acroosteolysis
UMLS: C4025744
